Organism: Homo sapiens
Source: miEAA, GO Annotations indirect mature

microRNAs (13):
- hsa-miR-96-5p
- hsa-miR-3124-3p
- hsa-miR-384
- hsa-miR-4252
- hsa-miR-6769a-3p
- hsa-miR-3685
- hsa-miR-7-5p
- hsa-miR-505-3p
- hsa-miR-500b-3p
- hsa-miR-30c-5p
- hsa-miR-5009-3p
- hsa-miR-6807-5p
- hsa-miR-3130-3p

microRNA set: oocyte development (GO:0048599)
